microRNA set: MAPK4
Species: Homo sapiens
Database: miEAA, NPInter mature

microRNAs (7):
- hsa-miR-1224-3p
- hsa-miR-151a-3p
- hsa-miR-524-3p
- hsa-miR-525-3p
- hsa-miR-646
- hsa-miR-665
- hsa-miR-767-3p
